Phenotype: abnormal development of fin
Species: Xenopus laevis
Database: Xenbase phenotype annotations
Description: An abnormal development of the fin.
Identifier: XPO:0132020

Genes whose perturbation gives this phenotype (4):
- dsp.L (desmoplakin L homeolog): morpholino injection PMID:30935896
- dsp.S (desmoplakin S homeolog): morpholino injection PMID:30935896
- rbm38.L (RNA binding motif protein 38 L homeolog): mRNA injection PMID:22261149
- rbm38.S (RNA binding motif protein 38 S homeolog): mRNA injection PMID:22261149
